GO term: endocardial cell differentiation
Species: Rattus norvegicus
Database: Gene Ontology annotations
Description: The process in which a relatively unspecialized cell acquires the specialized structural and/or functional features of an endocardial cell. An endocardial cell is a specialized endothelial cell that makes up the endocardium portion of the heart. The endocardium is the innermost layer of tissue of the heart, and lines the heart chambers.
Identifier: GO:0060956
Parent terms: is a cardiac endothelial cell differentiation; part of endocardium development
Child terms with annotated genes: endocardial cell fate commitment (1)
Aspect: biological process
Evidence codes: IEA electronic annotation; ISO sequence orthology

Genes annotated directly (5):
- Notch1 (notch receptor 1): involved in, IEA; ISO
- Nrg1 (neuregulin 1): involved in, ISO
- Smad4 (SMAD family member 4): involved in, IEA; ISO
- Sox17 (SRY-box transcription factor 17): acts upstream of or within, ISO
- Sox18 (SRY-box transcription factor 18): acts upstream of or within, ISO

Further genes annotated to more specific terms (1):
Acvr1
